Gene set: PMC9683592-pone.0272542.pdf-0-ESRRG ESRRG
Species: Homo sapiens
Database: Enrichr library Rummagene transcription factors
Study: PMC9683592
Set type: gene sets mined from supplementary tables of open-access papers
Resource: https://rummagene.com/

Genes (19):
- FABP6 (fatty acid binding protein 6)
- FABP7 (fatty acid binding protein 7)
- FAM3B (FAM3 metabolism regulating signaling molecule B)
- FASLG (Fas ligand)
- FCER1G (Fc epsilon receptor Ig)
- FCGR2A (Fc gamma receptor IIa)
- FCGR2B (Fc gamma receptor IIb)
- FCGR2C (Fc gamma receptor IIc (gene/pseudogene))
- FGF1 (fibroblast growth factor 1)
- FGF9 (fibroblast growth factor 9)
- GBP1 (guanylate binding protein 1)
- GBP2 (guanylate binding protein 2)
- GBP3 (guanylate binding protein 3)
- GCGR (glucagon receptor)
- GNRH1 (gonadotropin releasing hormone 1)
- GZMB (granzyme B)
- GZMH (granzyme H)
- HCK (HCK proto-oncogene, Src family tyrosine kinase)
- HLA-DOB (major histocompatibility complex, class II, DO beta)
